# glucuronolactone reductase activity

Organism: Homo sapiens
Source: Gene Ontology annotations
Aspect: molecular function
Evidence codes: IDA direct assay; IEA electronic annotation; ISS sequence or structural similarity

Catalysis of the reaction: L-gulono-1,4-lactone + NADP+ = D-glucurono-3,6-lactone + H+ + NADPH.

Genes annotated directly (1):
- AKR1A1 (aldo-keto reductase family 1 member A1): enables, IDA PMID:10510318; IEA; ISS

Identifier: GO:0047941
Parent terms: is a oxidoreductase activity, acting on the CH-OH group of donors, NAD or NADP as acceptor
